# arthrogryposis multiplex congenita-3

Organism: Mus musculus
Source: Alliance of Genome Resources disease annotations
Evidence codes: IEA electronic annotation

An arthrogryposis multiplex congenita that is characterized by decreased fetal movements, hypotonia, variable skeletal defects, including clubfoot and scoliosis, and delayed motor milestones with difficulty walking and that has material basis in homozygous or compound heterozygous mutation in the SYNE1 gene on chromosome 6q25.

Associated genes (1):
- Syne1 (spectrin repeat containing, nuclear envelope 1): implicated via orthology, IEA based on SYNE1 (Hsa)

Identifier: DOID:0080979
Synonyms: AMC3; AMCM; arthrogryposis multiplex congenita 3, myogenic type; arthrogryposis multiplex congenita, myogenic type
Parent terms: is a arthrogryposis multiplex congenita
